modification of synaptic structure
Homo sapiens, Gene Ontology annotations

Any process that modifies the structure/morphology of a synapse.

Identifier: GO:0099563
Synonyms: synapse remodelling
Parent terms: is a synapse organization
Child terms with annotated genes: modification of postsynaptic structure (20)
Aspect: biological process
Evidence codes: IEA electronic annotation; IGI genetic interaction; ISS sequence or structural similarity

Genes annotated directly (2):
- PGRMC1 (progesterone receptor membrane component 1): involved in, IEA
- REST (RE1 silencing transcription factor): involved in, ISS

Complexes and other annotated entities (1):
- Amyloid-beta protein 42 oligomeric complex: involved in, IGI with UniProtKB:P70580 (occurs in hippocampal formation; occurs in cerebral cortex) PMID:25390368

Further genes annotated to more specific terms (20):
DIXDC1, CAP1, WASF3, CTTN, CFL1, PFN1, PFN2, FILIP1, CTNNA2, DRD1, DLGAP3, SARM1, ABI3, DLGAP4, SPTB, ARHGAP44, STAU1, WASF1, ITPKA, RAP1B
